Organism: Caenorhabditis elegans
Source: WormEnrichr library Anatomic Associations WormBase 2018
Set type: genes associated with an anatomical structure

Genes (12):
- ceh-13 (Homeobox protein ceh-13)
- ceh-34 (Homeobox protein ceh-34)
- cki-1 (Cyclin-dependent kinase inhibitor 1)
- cwn-1 (Protein Wnt-1)
- cye-1 (G1/S-specific cyclin-E)
- dig-1 (Mesocentin)
- egl-15 (Myoblast growth factor receptor egl-15;receptor protein-tyrosine kinase)
- lin-39 (Homeobox protein lin-39)
- pax-3 (Paired box protein 3 homolog)
- unc-53 (Adapter protein unc-53;Calponin-homology (CH) domain-containing protein)
- unc-62 (Homeobox protein unc-62)
- unc-73 (CRAL-TRIO domain-containing protein;DH domain-containing protein;Rho guanine nucleotide exchange factor 26;Triple functional domain protein)

Set: sex myoblast(WBbt:0008373)
